# multivesicular body membrane

Organism: Macaca mulatta
Source: Gene Ontology annotations
Aspect: cellular component
Evidence codes: IEA electronic annotation

The lipid bilayer surrounding a multivesicular body.

Genes annotated directly: located in, IEA (26):
- ABCB6 (ATP binding cassette subfamily B member 6)
- CHMP4B (charged multivesicular body protein 4B)
- HGS (hepatocyte growth factor-regulated tyrosine kinase substrate)
- TMEM9 (transmembrane protein 9)
- PMEL (premelanosome protein)
- TM9SF1 (transmembrane 9 superfamily member 1)
- A0A5F8A6J7
- CD63 (CD63 molecule)
- SLC9A8 (solute carrier family 9 member A8)
- RAB27A (RAB27A, member RAS oncogene family)
- CHMP1B (charged multivesicular body protein 1B)
- NSG1 (neuronal vesicle trafficking associated 1)
- CHMP4A (charged multivesicular body protein 4A)
- CHMP3 (charged multivesicular body protein 3)
- LAPTM4B (lysosomal protein transmembrane 4 beta)
- SORL1 (sortilin related receptor 1)
- RAB27B (RAB27B, member RAS oncogene family)
- ATP13A2 (ATPase cation transporting 13A2)
- CHMP6 (charged multivesicular body protein 6)
- A0A1D5QK65
- CHMP2B (charged multivesicular body protein 2B)
- ATG9A (autophagy related 9A)
- CHMP4C (charged multivesicular body protein 4C)
- CHMP5 (charged multivesicular body protein 5)
- CHMP2A (charged multivesicular body protein 2A)
- CHMP7 (charged multivesicular body protein 7)

Identifier: GO:0032585
Synonyms: multivesicular endosome membrane; MVB membrane; MVE membrane
Parent terms: is a late endosome membrane; part of multivesicular body
